Set: early endosome membrane (GO:0031901)
Species: Caenorhabditis elegans
Database: WormEnrichr library GO Cellular Component AutoRIF Predicted zscore
Set type: genes predicted for the term from their co-expression with genes already linked to it

Genes (200):
nhr-3 lgc-56 twk-2 tyra-3 F28C1.3 dop-2 rpm-1 pde-1 mca-3 dyn-1 mfsd-6 nrx-1 lin-2 unc-73 zag-1 zoo-1 unc-44 tba-5 cest-19 lev-10 seb-3 Y97E10AR.1 pef-1 prhg-1 glb-25
jac-1 lim-9 unc-7 pkc-1 C03H5.6 dgk-1 W03G11.4 unc-53 pll-1 unc-18 Y64G10A.7 inx-1 pdfr-1 unc-13 T13H5.1 nep-11 plx-2 klp-4 F21D12.3 cpna-5 egl-8 dmsr-1 egl-2 gpa-7 bam-2
Y73F8A.5 gpb-1 aex-3 ncx-4 cdka-1 cha-1 ptp-3 dmsr-8 dkf-2 miz-1 grk-2 C29H12.6 rbc-1 kcc-2 DH11.5 tax-6 hlh-30 unc-14 unc-80 zfp-1 nhr-1 egl-19 C26D10.6 zfh-2 ccb-1
dlk-1 dep-1 plc-1 sma-9 sad-1 slo-1 K09F5.6 unc-1 rpy-1 unc-2 F54C8.6 klc-2 lfi-1 hif-1 B0198.3 ZK265.7 exc-5 wdfy-3 tom-1 mgl-2 T28D6.4 C34F6.10 ida-1 unc-10 lgc-39
H10E21.5 trk-1 T28D6.5 rimb-1 sul-2 rab-3 jph-1 hda-4 gpcp-1 T04C9.1 dgk-5 ckr-2 rbf-1 mgl-3 kin-2 mig-39 olrn-1 frm-8 qui-1 mapk-15 W05H12.1 ptl-1 unc-64 ZK287.1 F32B5.7
ubc-17 jnk-1 bug-1 unc-70 clip-1 jip-1 ptp-1 pde-4 unc-16 kin-1 unc-79 kin-29 gid-2 cfi-1 tpa-1 unc-9 Y54G2A.26 unc-43 T12A7.2 ZC581.9 rhgf-1 F54E4.3 abts-3 trp-2 spv-1
frm-3 egl-10 ilcr-1 syg-1 atgp-1 acy-1 pitp-1 pde-3 nep-26 fmil-1 nrsn-1 marc-5 unc-41 F28E10.1 lin-59 M03C11.1 che-3 F10E7.9 sipa-1 gar-1 exc-7 dgk-3 dop-5 mpz-1 nep-21
K05F1.6 unc-36 lad-2 kvs-3 camt-1 gbb-1 amt-3 Y43F8C.3 rgs-6 max-1 lin-14 glc-3 ctbp-1 cab-1 madd-4 syd-1 rig-3 gar-2 nlr-1 F26F12.3 M02E1.1 daf-5 unc-103 nca-2 unc-104
